Organism: Macaca mulatta
Source: Gene Ontology annotations
Aspect: biological process
Evidence codes: IBA biological aspect of ancestor; IEA electronic annotation

Genes annotated directly (7):
- IL4R (interleukin 4 receptor): involved in, IBA; IEA
- JAK3 (Janus kinase 3): involved in, IBA
- IL4 (interleukin 4): involved in, IEA; IBA
- LOC114669853: involved in, IBA
- JAK1 (Janus kinase 1): involved in, IBA; IEA
- STAT6 (signal transducer and activator of transcription 6): involved in, IEA
- STAT5A (signal transducer and activator of transcription 5A): involved in, IBA; IEA

GO term: interleukin-4-mediated signaling pathway
The series of molecular signals initiated by interleukin-4 binding to its receptor on the surface of a target cell, and ending with the regulation of a downstream cellular process, e.g. transcription.
Identifier: GO:0035771
Synonyms: IL-4-mediated signaling pathway; interleukin-4-mediated signalling pathway
Parent terms: is a cytokine-mediated signaling pathway; part of cellular response to interleukin-4
